abnormal fatty acid beta-oxidation
Mus musculus (genes given as human orthologs), Harmonizome dataset MPO Gene-Phenotype Associations

anomaly in the process that results in the complete oxidation of a long-chain fatty acid, beginning with the addition of coenzyme A to a fatty acid, with successive cycles of reactions during each of which the fatty acid is shortened by a two-carbon fragment removed as acetyl coenzyme A; the cycle continues until only two or three carbons remain (as acetyl-CoA or propionyl-CoA respectively) (Mammalian Phenotype Ontology, MP_0010952)

Link: http://www.informatics.jax.org/searches/Phat.cgi?id=MP:0010952
Set type: phenotype
Association: gene-phenotype associations from phenotyping studies of knockout mice
Measurement: association by various assays depending on phenotype

Genes (2):
OMA1 ACACB
